Organism: Saccharomyces cerevisiae
Source: YeastEnrichr library GO Cellular Component 2018
Set type: genes annotated to a Gene Ontology cellular component

Genes (37):
- SEI1 (seipin)
- SIZ1 (SUMO ligase SIZ1)
- CDC12 (septin CDC12)
- RTN2 (Rtn2p)
- OSH7 (oxysterol-binding protein related protein OSH7)
- KCC4 (serine/threonine protein kinase)
- BNI4 (Bni4p)
- IST2 (Ist2p)
- LAM4 (Lam4p)
- DPL1 (sphinganine-1-phosphate aldolase DPL1)
- KIP2 (Kip2p)
- OSH3 (oxysterol-binding protein related protein OSH3)
- OSH6 (oxysterol-binding protein OSH6)
- TCB3 (Tcb3p)
- SPR3 (septin SPR3)
- CDC42 (Rho family GTPase CDC42)
- YPC1 (phytoceramidase)
- CDC11 (septin CDC11)
- TCB1 (tricalbin)
- ICE2 (Ice2p)
- LCB4 (sphinganine kinase LCB4)
- LAM1 (Lam1p)
- TCB2 (tricalbin)
- SYP1 (Syp1p)
- SPR28 (septin SPR28)
- SEY1 (dynamin-like GTPase SEY1)
- OSH2 (oxysterol-binding protein related protein OSH2)
- ARV1 (sterol homeostasis protein ARV1)
- SIP3 (Sip3p)
- SFH5 (Sfh5p)
- CDC10 (septin CDC10)
- CDC3 (septin CDC3)
- YSP2 (Ysp2p)
- RTN1 (Rtn1p)
- SMT3 (SUMO family protein SMT3)
- SHS1 (septin SHS1)
- ATG40 (Atg40p)

Set: cell cortex part (GO:0044448)
